Organism: Homo sapiens
Source: miEAA, GO Annotations indirect mature

microRNAs (80):
- hsa-let-7a-5p
- hsa-miR-1285-3p
- hsa-miR-135a-5p
- hsa-miR-135b-5p
- hsa-miR-142-5p
- hsa-miR-143-5p
- hsa-miR-15a-5p
- hsa-miR-15b-5p
- hsa-miR-16-5p
- hsa-miR-188-3p
- hsa-miR-195-5p
- hsa-miR-196a-3p
- hsa-miR-214-5p
- hsa-miR-22-3p
- hsa-miR-24-3p
- hsa-miR-25-3p
- hsa-miR-3065-5p
- hsa-miR-3138
- hsa-miR-3157-5p
- hsa-miR-3187-5p
- hsa-miR-330-3p
- hsa-miR-340-5p
- hsa-miR-3609
- hsa-miR-3614-5p
- hsa-miR-3652
- hsa-miR-4284
- hsa-miR-4293
- hsa-miR-4318
- hsa-miR-4320
- hsa-miR-4330
- hsa-miR-4427
- hsa-miR-4430
- hsa-miR-4494
- hsa-miR-4505
- hsa-miR-450b-3p
- hsa-miR-4520-3p
- hsa-miR-4680-3p
- hsa-miR-4762-3p
- hsa-miR-4786-5p
- hsa-miR-4800-5p
- hsa-miR-493-3p
- hsa-miR-499b-5p
- hsa-miR-5089-5p
- hsa-miR-5187-3p
- hsa-miR-5189-5p
- hsa-miR-520g-3p
- hsa-miR-520h
- hsa-miR-548ag
- hsa-miR-548ah-5p
- hsa-miR-548ai
- hsa-miR-548ba
- hsa-miR-5589-5p
- hsa-miR-5590-3p
- hsa-miR-5693
- hsa-miR-570-5p
- hsa-miR-5787
- hsa-miR-6072
- hsa-miR-612
- hsa-miR-615-3p
- hsa-miR-6499-3p
- hsa-miR-6513-5p
- hsa-miR-6514-3p
- hsa-miR-656-3p
- hsa-miR-661
- hsa-miR-6728-5p
- hsa-miR-6741-5p
- hsa-miR-6776-5p
- hsa-miR-6811-3p
- hsa-miR-6842-3p
- hsa-miR-6847-3p
- hsa-miR-6849-3p
- hsa-miR-6860
- hsa-miR-6891-3p
- hsa-miR-7114-5p
- hsa-miR-769-3p
- hsa-miR-769-5p
- hsa-miR-8060
- hsa-miR-8074
- hsa-miR-889-5p
- hsa-miR-939-3p

microRNA set: protein import into peroxisome matrix, substrate release (GO:0044721)
